Gene set: TG(20:3n6/15:0/o-18:0)
Species: Homo sapiens
Database: Harmonizome dataset HMDB Metabolites of Enzymes
Link: http://www.hmdb.ca/metabolites/HMDB53676
Set type: metabolite
Association: protein-metabolite associations by manual literature curation
Measurement: association by literature curation

Genes (34):
- MOGAT2 (monoacylglycerol O-acyltransferase 2)
- DGAT2 (diacylglycerol O-acyltransferase 2)
- PNPLA4 (patatin like domain 4, phospholipase and triacylglycerol lipase)
- CETP (cholesteryl ester transfer protein)
- CD36 (CD36 molecule (CD36 blood group))
- P4HB (prolyl 4-hydroxylase subunit beta)
- MOGAT3 (monoacylglycerol O-acyltransferase 3)
- MTTP (microsomal triglyceride transfer protein)
- LIPA (lipase A, lysosomal acid type)
- CPT2 (carnitine palmitoyltransferase 2)
- APOA5 (apolipoprotein A5)
- CPT1A (carnitine palmitoyltransferase 1A)
- SLC27A1 (solute carrier family 27 member 1)
- MOGAT1 (monoacylglycerol O-acyltransferase 1)
- APOB (apolipoprotein B)
- PNPLA3 (patatin like domain 3, 1-acylglycerol-3-phosphate O-acyltransferase)
- APOE (apolipoprotein E)
- APOC3 (apolipoprotein C3)
- PNLIPRP2 (pancreatic lipase related protein 2 (gene/pseudogene))
- LIPG (lipase G, endothelial type)
- PLB1 (phospholipase B1)
- MGLL (monoglyceride lipase)
- LIPC (lipase C, hepatic type)
- LIPE (lipase E, hormone sensitive type)
- PNLIPRP1 (pancreatic lipase related protein 1)
- LPL (lipoprotein lipase)
- APOA4 (apolipoprotein A4)
- DGAT1 (diacylglycerol O-acyltransferase 1)
- CES1 (carboxylesterase 1)
- CPT1B (carnitine palmitoyltransferase 1B)
- PNLIP (pancreatic lipase)
- LIPF (lipase F, gastric type)
- CEL (carboxyl ester lipase)
- APOA1 (apolipoprotein A1)
